Bartter Disease
Homo sapiens, DisGeNET, curated associations

UMLS: C0004775
Class: Disease or Syndrome

Associated genes (5):
- CLCNKB (chloride voltage-gated channel Kb): score 0.40; CTD; 1 papers
- KCNJ1 (potassium inwardly rectifying channel subfamily J member 1): score 0.40; CTD; 3 papers
- SLC12A1 (solute carrier family 12 member 1): score 0.40; CTD; 1 papers
- BSND (barttin CLCNK type accessory subunit beta): score 0.40; GENOMICS_ENGLAND; 0 papers
- REN (renin): score 0.32; CTD; 3 papers
